Compound: AC1MHUCH
Species: Homo sapiens
Database: DSigDB
Evidence: PubChem bioassay activity

Targets (2):
- ATXN2 (ataxin 2): Potency 17.7828 uM
- CYP2D6 (cytochrome P450 family 2 subfamily D member 6 (gene/pseudogene)): Potency 0.0079 uM; Potency 6.3096 uM
